Organism: Homo sapiens
Source: Harmonizome dataset HMDB Metabolites of Enzymes
Set type: metabolite
Association: protein-metabolite associations by manual literature curation
Measurement: association by literature curation

Genes (30):
- APOC2 (apolipoprotein C2)
- CEL (carboxyl ester lipase)
- CES1 (carboxylesterase 1)
- CPT1A (carnitine palmitoyltransferase 1A)
- CPT1B (carnitine palmitoyltransferase 1B)
- CPT2 (carnitine palmitoyltransferase 2)
- DGAT1 (diacylglycerol O-acyltransferase 1)
- DGAT2 (diacylglycerol O-acyltransferase 2)
- GPAT3 (glycerol-3-phosphate acyltransferase 3)
- LIPA (lipase A, lysosomal acid type)
- LIPC (lipase C, hepatic type)
- LIPE (lipase E, hormone sensitive type)
- LIPF (lipase F, gastric type)
- LIPG (lipase G, endothelial type)
- LPL (lipoprotein lipase)
- MGLL (monoglyceride lipase)
- MOGAT1 (monoacylglycerol O-acyltransferase 1)
- MOGAT2 (monoacylglycerol O-acyltransferase 2)
- MOGAT3 (monoacylglycerol O-acyltransferase 3)
- MTTP (microsomal triglyceride transfer protein)
- P4HB (prolyl 4-hydroxylase subunit beta)
- PLB1 (phospholipase B1)
- PLIN4 (perilipin 4)
- PNLIP (pancreatic lipase)
- PNLIPRP1 (pancreatic lipase related protein 1)
- PNLIPRP2 (pancreatic lipase related protein 2 (gene/pseudogene))
- PNLIPRP3 (pancreatic lipase related protein 3)
- PNPLA2 (patatin like domain 2, triacylglycerol lipase)
- PNPLA3 (patatin like domain 3, 1-acylglycerol-3-phosphate O-acyltransferase)
- PNPLA4 (patatin like domain 4, phospholipase and triacylglycerol lipase)

Gene set: TG(16:1(9Z)/18:2(9Z,12Z)/20:0)[iso6]
Link: http://www.hmdb.ca/metabolites/HMDB05444
